Disease: Cornelia de Lange syndrome 6
Species: Rattus norvegicus
Database: Alliance of Genome Resources disease annotations
Description: A Cornelia de Lange syndrome characterized by malformations affecting multiple systems that has material basis in heterozygous mutation in the BRD4 gene on chromosome 19p13.
Identifier: DOID:0060970
Synonyms: CDLS6
Parent terms: is a autosomal dominant disease; is a Cornelia de Lange syndrome
Evidence codes: IEA electronic annotation

Associated genes (1):
- Brd4 (bromodomain containing 4): implicated via orthology, IEA based on BRD4 (Hsa)
